Organism: Homo sapiens
Source: DGIdb

Targets (8):
- CDK1 (cyclin dependent kinase 1): inhibitor; CancerCommons, ChEMBL, ClearityFoundationClinicalTrial, GuideToPharmacology, MyCancerGenome, MyCancerGenomeClinicalTrial
- EML4 (EMAP like 4): JAX-CKB
- CDK9 (cyclin dependent kinase 9): inhibitor; CIViC, CancerCommons, ChEMBL, ClearityFoundationClinicalTrial, GuideToPharmacology, MyCancerGenome
- CDK2 (cyclin dependent kinase 2): inhibitor; CancerCommons, ChEMBL, ClearityFoundationClinicalTrial, DTC, GuideToPharmacology, MyCancerGenome, MyCancerGenomeClinicalTrial
- CDK5 (cyclin dependent kinase 5): inhibitor; CancerCommons, ChEMBL, ClearityFoundationClinicalTrial, GuideToPharmacology, MyCancerGenome
- CCNE1 (cyclin E1): CIViC, ClearityFoundationBiomarkers
- MYC (MYC proto-oncogene, bHLH transcription factor): ClearityFoundationBiomarkers
- ALK (ALK receptor tyrosine kinase): JAX-CKB

Compound: DINACICLIB
